microRNA set: protein phosphorylation (GO:0006468) (part 2 of 2)
Species: Homo sapiens
Database: miEAA, GO Annotations indirect mature

microRNAs, continued:
hsa-let-7b-3p, hsa-miR-4305, hsa-miR-551b-5p, hsa-miR-92b-3p, hsa-miR-1908-5p, hsa-miR-6852-3p, hsa-miR-3668, hsa-miR-5683, hsa-miR-320a-3p, hsa-miR-3666, hsa-miR-381-5p, hsa-miR-519c-3p, hsa-miR-93-5p, hsa-miR-449b-5p, hsa-miR-6090, hsa-miR-3922-5p, hsa-miR-99a-3p, hsa-miR-4514, hsa-miR-610, hsa-miR-3911, hsa-miR-302c-5p, hsa-miR-544b, hsa-miR-454-5p, hsa-miR-4327, hsa-miR-664a-5p,
hsa-miR-4738-3p, hsa-miR-4482-3p, hsa-miR-3153, hsa-miR-6515-5p, hsa-miR-27a-3p, hsa-miR-5580-3p, hsa-miR-4739, hsa-miR-1229-3p, hsa-miR-484, hsa-miR-4680-5p, hsa-miR-6765-3p, hsa-miR-744-3p, hsa-miR-5581-3p, hsa-miR-1909-5p, hsa-miR-6769a-3p, hsa-miR-197-5p, hsa-miR-18b-5p, hsa-miR-6861-5p, hsa-miR-6754-5p, hsa-miR-548f-5p, hsa-miR-4793-5p, hsa-miR-567, hsa-miR-5001-5p, hsa-miR-5582-3p, hsa-miR-7844-5p,
hsa-miR-548h-5p, hsa-miR-4303, hsa-miR-4662a-5p, hsa-miR-6502-3p, hsa-miR-7157-5p, hsa-miR-6734-5p, hsa-miR-491-5p, hsa-miR-3689c, hsa-miR-152-5p, hsa-miR-1272, hsa-miR-874-3p, hsa-miR-223-5p, hsa-miR-6817-3p, hsa-miR-4319, hsa-miR-4452, hsa-miR-6078, hsa-miR-4681, hsa-miR-127-3p, hsa-miR-1911-5p, hsa-miR-940, hsa-miR-6757-3p, hsa-miR-4747-3p, hsa-miR-3938, hsa-miR-4300, hsa-miR-425-5p,
hsa-miR-4309, hsa-miR-19a-5p, hsa-miR-6750-5p, hsa-miR-6499-3p, hsa-miR-486-5p, hsa-miR-4797-5p, hsa-miR-4642, hsa-miR-6816-5p, hsa-miR-6809-3p, hsa-miR-548h-3p, hsa-miR-93-3p, hsa-miR-4796-5p, hsa-miR-3140-3p, hsa-miR-505-3p, hsa-miR-378i, hsa-miR-488-3p, hsa-miR-513a-5p, hsa-miR-30b-3p, hsa-miR-216b-3p, hsa-miR-5190, hsa-miR-302d-3p, hsa-miR-4513, hsa-miR-4420, hsa-miR-4716-3p, hsa-miR-6853-3p,
hsa-miR-503-5p, hsa-miR-24-1-5p, hsa-miR-181b-3p, hsa-miR-5196-3p, hsa-miR-4487, hsa-miR-4670-5p, hsa-miR-616-5p, hsa-miR-6857-3p, hsa-miR-3677-5p, hsa-miR-1178-3p, hsa-miR-642a-3p, hsa-miR-532-3p, hsa-miR-193b-5p, hsa-miR-874-5p, hsa-miR-6124, hsa-miR-6832-5p, hsa-miR-4731-5p, hsa-miR-4496, hsa-miR-6865-5p, hsa-miR-1972, hsa-miR-3605-5p, hsa-miR-25-5p, hsa-miR-3152-3p, hsa-miR-627-3p, hsa-miR-4704-3p,
hsa-miR-7851-3p, hsa-miR-1255b-5p, hsa-miR-5191, hsa-miR-6795-5p, hsa-miR-3132, hsa-miR-4735-5p, hsa-miR-4763-5p, hsa-miR-490-5p, hsa-miR-19b-2-5p, hsa-miR-6812-5p, hsa-miR-487a-3p, hsa-miR-663a, hsa-miR-297, hsa-let-7d-5p, hsa-miR-4490, hsa-miR-4632-5p, hsa-miR-6730-3p, hsa-miR-3065-3p, hsa-miR-7-5p, hsa-miR-5583-5p, hsa-miR-4757-3p, hsa-miR-6516-3p, hsa-miR-5006-5p, hsa-miR-6779-5p, hsa-miR-5699-3p,
hsa-miR-6828-5p, hsa-miR-1305, hsa-miR-574-5p, hsa-miR-3927-3p, hsa-miR-3621, hsa-miR-3663-3p, hsa-miR-3157-5p, hsa-miR-6866-3p, hsa-miR-7154-3p, hsa-let-7c-5p, hsa-miR-6803-5p, hsa-miR-494-3p, hsa-miR-4446-5p, hsa-miR-625-5p, hsa-miR-3689d, hsa-miR-548k, hsa-miR-3120-3p, hsa-miR-3650, hsa-miR-8076, hsa-miR-2114-5p, hsa-miR-6781-3p, hsa-miR-7156-3p, hsa-miR-4292, hsa-miR-302b-5p, hsa-miR-1268a,
hsa-miR-5586-3p, hsa-miR-548ar-5p, hsa-miR-6832-3p, hsa-miR-6813-3p, hsa-miR-3150a-5p, hsa-miR-4639-3p, hsa-miR-4498, hsa-miR-3940-3p, hsa-miR-3074-5p, hsa-miR-6874-3p, hsa-miR-615-5p, hsa-miR-3141, hsa-miR-7154-5p, hsa-miR-4295, hsa-miR-1202, hsa-miR-1911-3p, hsa-miR-4745-3p, hsa-let-7a-2-3p, hsa-miR-378h, hsa-miR-6504-3p, hsa-miR-429, hsa-miR-6881-3p, hsa-miR-548am-3p, hsa-miR-5681b, hsa-miR-192-3p,
hsa-miR-6879-5p, hsa-miR-4521, hsa-miR-1185-2-3p, hsa-miR-1224-3p, hsa-miR-548at-3p, hsa-miR-365a-3p, hsa-miR-660-5p, hsa-miR-8057, hsa-miR-4467, hsa-miR-8061, hsa-miR-7151-5p, hsa-miR-31-5p, hsa-let-7f-5p, hsa-miR-129-1-3p, hsa-miR-556-3p, hsa-miR-6805-3p, hsa-miR-4509, hsa-miR-6514-5p, hsa-miR-6764-5p, hsa-miR-149-5p, hsa-miR-4778-3p, hsa-miR-1323, hsa-miR-623, hsa-miR-1266-5p, hsa-miR-766-3p,
hsa-miR-6887-5p, hsa-miR-3180-3p, hsa-miR-4508, hsa-miR-4314, hsa-miR-4447, hsa-miR-1976, hsa-miR-143-5p, hsa-miR-34c-5p, hsa-miR-3935, hsa-miR-6867-3p, hsa-miR-4266, hsa-miR-519b-5p, hsa-miR-6778-5p, hsa-miR-155-5p, hsa-miR-4667-3p, hsa-miR-4797-3p, hsa-miR-4657, hsa-miR-4770, hsa-miR-6817-5p, hsa-miR-5094, hsa-miR-2355-3p, hsa-miR-2113, hsa-miR-599, hsa-miR-6787-3p, hsa-miR-3919,
hsa-miR-302e, hsa-miR-199a-5p, hsa-miR-548d-5p, hsa-miR-6864-3p, hsa-miR-514b-5p, hsa-miR-2681-3p, hsa-miR-106b-5p, hsa-miR-378d, hsa-miR-6876-5p, hsa-miR-214-5p, hsa-miR-6503-3p, hsa-miR-24-3p, hsa-miR-5688, hsa-miR-6789-3p, hsa-miR-5579-5p, hsa-miR-6855-3p, hsa-miR-628-5p, hsa-miR-3178, hsa-miR-130a-3p, hsa-miR-153-3p, hsa-miR-5011-5p, hsa-miR-4749-3p, hsa-miR-6838-5p, hsa-miR-570-5p, hsa-miR-2861,
hsa-miR-4701-5p, hsa-miR-4483, hsa-miR-206, hsa-miR-4294, hsa-miR-651-5p, hsa-miR-6842-5p, hsa-miR-7854-3p, hsa-miR-4510, hsa-miR-4718, hsa-miR-485-5p, hsa-miR-203a-3p, hsa-miR-142-5p, hsa-miR-1322, hsa-miR-3934-5p, hsa-miR-3660, hsa-miR-1238-5p, hsa-miR-3976, hsa-miR-216a-3p, hsa-miR-1468-3p, hsa-miR-6748-3p, hsa-miR-1301-5p, hsa-miR-520d-3p, hsa-miR-1268b, hsa-miR-99a-5p, hsa-miR-20b-3p,
hsa-miR-6877-5p, hsa-miR-466, hsa-miR-519b-3p, hsa-miR-4653-5p, hsa-miR-6855-5p, hsa-miR-198, hsa-miR-770-5p, hsa-miR-4804-3p, hsa-miR-6505-3p, hsa-miR-212-3p, hsa-miR-6742-3p, hsa-miR-6885-5p, hsa-miR-3200-3p, hsa-miR-6799-5p, hsa-miR-4737, hsa-miR-6751-5p, hsa-miR-6756-3p, hsa-miR-6890-3p, hsa-miR-4453, hsa-miR-4276, hsa-miR-4664-5p, hsa-miR-378j, hsa-miR-1265, hsa-miR-5093, hsa-miR-6821-5p,
hsa-miR-3614-5p, hsa-miR-320e, hsa-miR-6722-3p, hsa-miR-5585-5p, hsa-miR-4468, hsa-miR-4429, hsa-miR-609, hsa-miR-3616-5p, hsa-miR-6072, hsa-miR-20a-5p, hsa-miR-891a-3p, hsa-miR-4802-5p, hsa-miR-6840-3p, hsa-miR-8077, hsa-miR-346, hsa-miR-6771-5p, hsa-miR-676-3p, hsa-miR-548s, hsa-miR-513b-3p, hsa-miR-140-5p, hsa-miR-4539, hsa-miR-4268, hsa-miR-6883-3p, hsa-miR-6760-5p, hsa-miR-6731-5p,
hsa-miR-374b-5p, hsa-miR-378e, hsa-miR-5010-5p, hsa-miR-1256, hsa-miR-1185-5p, hsa-miR-4489, hsa-miR-518b, hsa-miR-6722-5p, hsa-miR-3194-3p, hsa-miR-3915, hsa-miR-4732-5p, hsa-miR-1825, hsa-miR-4272, hsa-miR-6768-3p, hsa-miR-6516-5p, hsa-miR-548j-3p, hsa-miR-506-3p, hsa-miR-6811-5p, hsa-miR-4297, hsa-miR-3680-3p, hsa-miR-5004-5p, hsa-miR-619-5p, hsa-miR-6848-5p, hsa-miR-3664-3p, hsa-miR-376c-3p,
hsa-miR-6894-5p, hsa-miR-370-3p, hsa-miR-4277, hsa-miR-6746-5p, hsa-miR-3686, hsa-miR-3159, hsa-miR-5187-3p, hsa-miR-22-3p, hsa-miR-5589-5p, hsa-miR-6814-5p, hsa-miR-520b-3p, hsa-miR-5090, hsa-miR-6134, hsa-miR-1343-3p, hsa-miR-541-5p, hsa-miR-665, hsa-miR-6761-5p, hsa-miR-6828-3p, hsa-miR-4427, hsa-miR-10a-5p, hsa-miR-376a-5p, hsa-miR-208a-5p, hsa-miR-655-3p, hsa-miR-499a-3p, hsa-miR-4329,
hsa-miR-4530, hsa-miR-891b, hsa-miR-6809-5p, hsa-miR-3149, hsa-miR-4758-5p, hsa-miR-3690, hsa-miR-378g, hsa-miR-3664-5p, hsa-miR-517c-3p, hsa-miR-575, hsa-miR-629-5p, hsa-miR-939-5p, hsa-miR-4511, hsa-miR-200a-3p, hsa-miR-4784, hsa-miR-126-5p, hsa-miR-577, hsa-miR-1178-5p, hsa-miR-6858-3p, hsa-miR-1260b, hsa-miR-6865-3p, hsa-miR-647, hsa-miR-554, hsa-miR-7-1-3p, hsa-miR-4774-3p,
hsa-miR-639, hsa-miR-6734-3p, hsa-miR-6724-5p, hsa-miR-552-5p, hsa-miR-711, hsa-miR-1298-3p, hsa-miR-1297, hsa-miR-3681-5p, hsa-miR-6715b-3p, hsa-miR-6788-5p, hsa-miR-4799-3p, hsa-miR-8084, hsa-miR-6790-5p, hsa-miR-2115-5p, hsa-miR-181c-5p, hsa-miR-556-5p, hsa-miR-6858-5p, hsa-miR-3663-5p, hsa-miR-4271, hsa-miR-4264, hsa-miR-6880-3p, hsa-miR-6782-5p, hsa-miR-183-5p, hsa-miR-5697, hsa-miR-4538,
hsa-miR-195-3p, hsa-miR-5680, hsa-miR-4649-3p, hsa-miR-621, hsa-miR-2054, hsa-miR-30c-5p, hsa-miR-7156-5p, hsa-miR-199b-5p, hsa-miR-548f-3p, hsa-miR-6749-3p, hsa-miR-4307, hsa-miR-596, hsa-miR-6808-3p, hsa-miR-6799-3p, hsa-miR-1180-5p, hsa-miR-6802-3p, hsa-miR-4682, hsa-miR-1247-5p, hsa-miR-541-3p, hsa-miR-384, hsa-miR-330-3p, hsa-miR-199a-3p, hsa-miR-4433a-5p, hsa-miR-3944-5p, hsa-miR-5692b,
hsa-miR-548c-5p, hsa-miR-6076, hsa-miR-4260, hsa-miR-362-5p, hsa-miR-1182, hsa-miR-6779-3p, hsa-miR-3918, hsa-miR-6079, hsa-miR-101-3p, hsa-miR-512-3p, hsa-miR-1285-3p, hsa-miR-2117, hsa-miR-302a-5p, hsa-miR-501-5p, hsa-miR-7973, hsa-let-7c-3p, hsa-miR-4267, hsa-miR-3158-5p, hsa-miR-4662a-3p, hsa-miR-548b-3p, hsa-miR-7975, hsa-miR-875-3p, hsa-miR-30a-5p, hsa-miR-1260a, hsa-miR-4306,
hsa-miR-6764-3p, hsa-miR-141-3p, hsa-miR-4499, hsa-miR-30b-5p, hsa-miR-4478, hsa-miR-6873-5p, hsa-miR-3665, hsa-miR-4524b-3p, hsa-miR-4481, hsa-miR-3183, hsa-miR-154-5p, hsa-miR-8070, hsa-miR-5696, hsa-miR-519d-5p, hsa-miR-1231, hsa-miR-524-5p, hsa-let-7a-5p, hsa-miR-1179, hsa-miR-196a-3p, hsa-miR-500a-5p, hsa-miR-5008-5p, hsa-miR-3667-5p, hsa-miR-2681-5p, hsa-miR-129-2-3p, hsa-miR-7109-5p,
hsa-miR-520h, hsa-miR-3975, hsa-miR-505-5p, hsa-miR-4433b-5p, hsa-miR-3612, hsa-miR-527, hsa-miR-4694-5p, hsa-miR-3606-3p, hsa-miR-1236-3p, hsa-miR-1252-5p, hsa-miR-641, hsa-miR-6801-3p, hsa-miR-1915-3p, hsa-miR-550b-3p, hsa-miR-511-5p, hsa-miR-4736, hsa-miR-4654, hsa-miR-3192-5p, hsa-miR-3652, hsa-miR-3921, hsa-miR-518f-5p, hsa-miR-544a, hsa-miR-223-3p, hsa-miR-4777-5p, hsa-miR-4472,
hsa-miR-3163, hsa-miR-4439, hsa-miR-890, hsa-miR-4760-5p, hsa-miR-542-3p, hsa-miR-5192, hsa-miR-449b-3p, hsa-miR-92a-3p, hsa-miR-4438, hsa-miR-4690-5p, hsa-miR-3190-3p, hsa-miR-144-5p, hsa-miR-4275, hsa-miR-378f, hsa-miR-548x-3p, hsa-miR-146b-5p, hsa-miR-539-3p, hsa-miR-211-3p, hsa-miR-6743-5p, hsa-miR-523-5p, hsa-miR-548ah-5p, hsa-miR-3156-5p, hsa-miR-4723-3p, hsa-miR-5197-3p, hsa-miR-15b-3p,
hsa-miR-6820-5p, hsa-miR-1275, hsa-miR-3929, hsa-miR-7850-5p, hsa-miR-5703, hsa-miR-545-3p, hsa-miR-4744, hsa-miR-501-3p, hsa-miR-125b-2-3p, hsa-miR-5009-3p, hsa-miR-6804-5p, hsa-miR-3974, hsa-miR-6823-5p, hsa-miR-660-3p, hsa-miR-6732-5p, hsa-miR-363-3p, hsa-miR-3191-5p, hsa-miR-4480, hsa-miR-19b-1-5p, hsa-miR-500a-3p, hsa-miR-100-5p, hsa-miR-4475, hsa-miR-4316, hsa-miR-5011-3p, hsa-miR-519d-3p,
hsa-miR-6500-3p, hsa-miR-573, hsa-miR-6508-3p, hsa-miR-1238-3p, hsa-miR-6780a-5p, hsa-miR-4469, hsa-miR-4716-5p, hsa-miR-3144-3p, hsa-let-7e-3p, hsa-miR-301b-3p, hsa-miR-6729-3p, hsa-miR-661, hsa-miR-659-3p, hsa-miR-548aj-3p, hsa-miR-1271-3p, hsa-miR-6716-5p, hsa-miR-519c-5p, hsa-miR-6801-5p, hsa-miR-19b-3p, hsa-miR-5689, hsa-miR-452-3p, hsa-miR-1233-3p, hsa-miR-33b-3p, hsa-miR-3609, hsa-miR-135b-3p,
hsa-miR-373-3p, hsa-miR-499b-3p, hsa-miR-6126, hsa-miR-6758-5p, hsa-miR-3909, hsa-miR-130a-5p, hsa-miR-3180-5p, hsa-miR-1271-5p, hsa-miR-4794, hsa-miR-6513-3p, hsa-miR-4296, hsa-miR-23b-5p, hsa-miR-4425, hsa-miR-7162-3p, hsa-miR-4454, hsa-miR-4253, hsa-miR-4259, hsa-miR-4732-3p, hsa-miR-4687-3p, hsa-miR-4751, hsa-miR-6083, hsa-miR-147a, hsa-miR-6738-5p, hsa-miR-6859-5p, hsa-miR-769-5p,
hsa-miR-8085, hsa-miR-95-5p, hsa-miR-943, hsa-miR-338-3p, hsa-miR-6834-3p, hsa-miR-4786-5p, hsa-miR-6769b-5p, hsa-miR-4652-3p, hsa-miR-6824-3p, hsa-miR-497-5p, hsa-miR-557, hsa-miR-132-3p, hsa-miR-382-3p, hsa-miR-365b-3p, hsa-miR-6754-3p, hsa-miR-3184-5p, hsa-miR-3675-5p, hsa-miR-5194, hsa-miR-4999-3p, hsa-miR-34a-3p, hsa-miR-7849-3p, hsa-miR-3678-3p, hsa-miR-205-5p, hsa-miR-4678, hsa-miR-515-3p,
hsa-miR-4781-3p, hsa-miR-5591-3p, hsa-miR-4537, hsa-miR-4740-3p, hsa-miR-7159-5p, hsa-miR-125a-5p, hsa-miR-4687-5p, hsa-miR-23a-5p, hsa-miR-8060, hsa-miR-6762-5p, hsa-miR-29b-1-5p, hsa-miR-4769-5p, hsa-miR-1277-5p, hsa-miR-2276-5p, hsa-miR-4762-3p, hsa-miR-4491, hsa-miR-6511a-5p, hsa-miR-4670-3p, hsa-miR-1250-3p, hsa-miR-664b-3p, hsa-miR-8083, hsa-miR-3129-3p, hsa-miR-449a, hsa-miR-7848-3p, hsa-miR-338-5p,
hsa-miR-3130-5p, hsa-miR-6889-5p, hsa-miR-877-3p, hsa-miR-4764-5p, hsa-miR-6752-3p, hsa-miR-6747-3p, hsa-miR-3659, hsa-miR-6130, hsa-miR-138-1-3p, hsa-miR-2467-5p, hsa-miR-4709-5p, hsa-miR-1288-5p, hsa-miR-652-3p, hsa-miR-328-5p, hsa-miR-125b-1-3p, hsa-miR-3162-3p, hsa-miR-6796-5p, hsa-miR-637, hsa-miR-142-3p, hsa-miR-4512, hsa-miR-6882-3p, hsa-miR-4428, hsa-miR-6849-3p, hsa-miR-500b-3p, hsa-miR-4437,
hsa-miR-6868-3p, hsa-miR-1262, hsa-miR-3920, hsa-miR-1587, hsa-miR-495-3p, hsa-miR-548ai, hsa-miR-1255a, hsa-miR-128-1-5p, hsa-miR-6728-5p, hsa-miR-7703, hsa-miR-6768-5p, hsa-miR-543, hsa-miR-100-3p, hsa-miR-518e-3p, hsa-miR-1237-5p, hsa-miR-938, hsa-miR-6727-3p, hsa-miR-548u, hsa-let-7d-3p, hsa-miR-4703-3p, hsa-miR-1913, hsa-miR-6827-5p, hsa-miR-513c-5p, hsa-miR-6720-5p, hsa-miR-5572,
hsa-miR-1206, hsa-miR-548aw, hsa-miR-4524a-5p, hsa-miR-4494, hsa-miR-4738-5p, hsa-miR-6871-3p, hsa-miR-582-3p, hsa-miR-6751-3p, hsa-miR-5003-5p, hsa-miR-499b-5p, hsa-miR-138-5p, hsa-miR-320b, hsa-miR-1303, hsa-miR-625-3p, hsa-miR-6758-3p, hsa-miR-548e-3p, hsa-miR-187-5p, hsa-miR-561-3p, hsa-miR-30e-5p, hsa-miR-331-3p, hsa-miR-873-3p, hsa-miR-4286, hsa-miR-2278, hsa-miR-6895-5p, hsa-miR-4698,
hsa-miR-3529-5p, hsa-miR-30a-3p, hsa-miR-212-5p, hsa-miR-421, hsa-miR-892a, hsa-miR-301a-3p, hsa-miR-1914-5p, hsa-miR-1229-5p, hsa-miR-6720-3p, hsa-miR-4676-3p, hsa-miR-6890-5p, hsa-miR-448, hsa-miR-595, hsa-miR-5590-3p, hsa-miR-519a-3p, hsa-miR-1199-5p, hsa-miR-214-3p, hsa-miR-16-2-3p, hsa-miR-6132, hsa-miR-6747-5p, hsa-miR-548t-3p, hsa-miR-3714, hsa-miR-539-5p, hsa-miR-550a-5p, hsa-miR-3142,
hsa-miR-190a-5p, hsa-miR-449c-3p, hsa-miR-363-5p, hsa-miR-4791, hsa-miR-432-3p, hsa-miR-6074, hsa-miR-4289, hsa-miR-376a-2-5p, hsa-miR-519e-5p, hsa-miR-188-5p, hsa-miR-3119, hsa-miR-4526, hsa-miR-4519, hsa-miR-4743-3p, hsa-miR-3605-3p, hsa-miR-6833-3p, hsa-miR-140-3p, hsa-miR-3654, hsa-miR-124-3p, hsa-miR-30e-3p, hsa-miR-7110-5p, hsa-miR-1291, hsa-miR-4700-3p, hsa-miR-300, hsa-miR-18b-3p,
hsa-miR-1296-5p, hsa-miR-4747-5p, hsa-miR-3924, hsa-miR-6127, hsa-miR-1471, hsa-miR-4699-3p, hsa-miR-6787-5p, hsa-miR-6719-3p, hsa-miR-4252, hsa-miR-2052, hsa-miR-106a-3p, hsa-miR-613, hsa-miR-4451, hsa-miR-374c-3p, hsa-miR-7-2-3p, hsa-miR-7150, hsa-miR-548ap-3p, hsa-miR-520c-5p, hsa-miR-548bb-3p, hsa-miR-6728-3p, hsa-miR-510-3p, hsa-miR-130b-3p, hsa-miR-526b-5p, hsa-miR-581, hsa-miR-382-5p,
hsa-miR-3135b, hsa-miR-5006-3p, hsa-miR-548ba, hsa-miR-1200, hsa-miR-3115, hsa-miR-622, hsa-miR-4464, hsa-miR-624-5p, hsa-miR-3199, hsa-miR-6802-5p, hsa-miR-6815-5p, hsa-miR-6165, hsa-miR-642a-5p, hsa-miR-6825-5p, hsa-miR-383-5p, hsa-miR-185-3p, hsa-miR-4470, hsa-miR-4251, hsa-miR-1185-1-3p, hsa-miR-4709-3p, hsa-let-7a-3p, hsa-miR-5695, hsa-miR-4638-5p, hsa-miR-6892-3p, hsa-miR-5584-5p,
hsa-miR-4745-5p, hsa-miR-580-5p, hsa-miR-133a-3p, hsa-miR-3162-5p, hsa-miR-1224-5p, hsa-miR-122b-5p, hsa-miR-4298, hsa-miR-6506-5p, hsa-miR-518a-5p, hsa-miR-935, hsa-miR-143-3p, hsa-miR-6862-3p, hsa-miR-3129-5p, hsa-miR-4663, hsa-miR-26a-5p, hsa-miR-3616-3p, hsa-miR-29a-5p, hsa-miR-6715b-5p, hsa-miR-559, hsa-miR-451a, hsa-miR-550a-3p, hsa-miR-7706, hsa-miR-548b-5p, hsa-miR-564, hsa-miR-3138,
hsa-miR-4665-5p, hsa-miR-8087, hsa-miR-3692-3p, hsa-miR-4466, hsa-miR-193b-3p, hsa-miR-6786-3p, hsa-miR-302d-5p, hsa-miR-3174, hsa-miR-5087, hsa-miR-4528, hsa-miR-4320, hsa-miR-944, hsa-miR-6786-5p, hsa-miR-26b-5p, hsa-miR-369-3p, hsa-miR-210-3p, hsa-miR-7107-3p, hsa-miR-502-3p, hsa-miR-519e-3p, hsa-miR-3121-3p, hsa-miR-550a-3-5p, hsa-miR-488-5p, hsa-miR-155-3p, hsa-miR-221-5p, hsa-miR-6081,
hsa-miR-6769b-3p, hsa-miR-3655, hsa-miR-3908, hsa-miR-3674, hsa-miR-6772-3p, hsa-miR-33b-5p, hsa-miR-6744-3p, hsa-miR-6845-5p, hsa-miR-2355-5p, hsa-miR-498-5p, hsa-miR-6818-5p, hsa-miR-7855-5p, hsa-miR-3130-3p, hsa-miR-604, hsa-miR-3150b-3p, hsa-miR-380-3p, hsa-miR-548ae-5p, hsa-miR-597-5p, hsa-miR-3136-3p, hsa-miR-4768-5p, hsa-miR-6796-3p, hsa-miR-378a-3p, hsa-miR-222-3p, hsa-miR-374c-5p, hsa-miR-4261,
hsa-miR-8086, hsa-miR-6778-3p, hsa-miR-331-5p, hsa-miR-4706, hsa-miR-139-5p, hsa-miR-103a-3p, hsa-miR-574-3p, hsa-miR-6850-3p, hsa-miR-4536-5p, hsa-miR-455-3p, hsa-miR-4795-3p, hsa-miR-518a-3p, hsa-miR-497-3p, hsa-miR-4418, hsa-miR-3187-3p, hsa-miR-2276-3p, hsa-miR-1304-5p, hsa-miR-3189-5p, hsa-miR-3157-3p, hsa-miR-6886-3p, hsa-miR-9-5p, hsa-miR-379-5p, hsa-miR-30c-2-3p, hsa-miR-6740-3p, hsa-miR-6742-5p,
hsa-miR-4693-5p, hsa-miR-4527, hsa-miR-6753-5p, hsa-miR-5189-3p, hsa-miR-345-3p, hsa-miR-6829-3p, hsa-miR-5584-3p, hsa-miR-4328, hsa-miR-4485-5p, hsa-miR-370-5p, hsa-miR-211-5p, hsa-miR-6780b-5p, hsa-miR-522-3p, hsa-miR-6857-5p, hsa-miR-200b-3p, hsa-miR-4492, hsa-miR-4768-3p, hsa-miR-409-3p, hsa-miR-548bb-5p, hsa-miR-670-5p, hsa-miR-377-5p, hsa-miR-450a-2-3p, hsa-miR-4254, hsa-miR-876-3p, hsa-miR-4455,
hsa-miR-3128, hsa-miR-3118, hsa-miR-1273h-3p, hsa-miR-4279, hsa-miR-8052, hsa-miR-568, hsa-miR-361-5p, hsa-miR-146a-5p, hsa-miR-6864-5p, hsa-miR-452-5p, hsa-miR-3165, hsa-miR-4482-5p, hsa-miR-133b, hsa-miR-96-5p, hsa-miR-6727-5p, hsa-miR-1197, hsa-miR-6795-3p, hsa-miR-4778-5p, hsa-miR-4793-3p, hsa-miR-4666a-3p, hsa-miR-4711-5p, hsa-miR-631, hsa-miR-15b-5p, hsa-miR-378b, hsa-miR-761,
hsa-let-7g-5p, hsa-miR-4660, hsa-miR-4782-5p, hsa-miR-3611, hsa-miR-1296-3p, hsa-miR-4291, hsa-miR-4689, hsa-miR-490-3p, hsa-miR-606, hsa-miR-1244, hsa-miR-7113-3p, hsa-miR-3939, hsa-miR-4288, hsa-miR-6765-5p, hsa-miR-1237-3p, hsa-miR-4677-5p, hsa-miR-6852-5p, hsa-miR-6880-5p, hsa-miR-4713-5p, hsa-miR-645, hsa-miR-4651, hsa-miR-1266-3p, hsa-miR-128-3p, hsa-miR-3973, hsa-miR-6812-3p,
hsa-miR-514b-3p, hsa-miR-181d-5p, hsa-miR-6875-3p, hsa-miR-589-3p, hsa-miR-548ay-3p, hsa-miR-367-3p, hsa-miR-6131, hsa-miR-3681-3p, hsa-miR-3202, hsa-miR-552-3p, hsa-miR-3201, hsa-miR-4323, hsa-miR-302f, hsa-miR-99b-5p, hsa-miR-942-5p, hsa-miR-6875-5p, hsa-miR-4668-5p, hsa-miR-3606-5p, hsa-miR-2467-3p, hsa-miR-548an, hsa-miR-96-3p, hsa-miR-4529-5p, hsa-miR-656-3p, hsa-miR-6837-3p, hsa-miR-3658,
hsa-miR-493-3p, hsa-miR-299-3p, hsa-miR-4685-3p, hsa-miR-6792-3p, hsa-miR-4742-5p, hsa-miR-23c, hsa-miR-135a-3p, hsa-miR-4661-3p, hsa-miR-8063, hsa-miR-320c, hsa-miR-3166, hsa-miR-4796-3p, hsa-miR-1283, hsa-miR-1292-3p, hsa-miR-323a-5p, hsa-miR-191-3p, hsa-miR-5088-3p, hsa-miR-2110, hsa-miR-513c-3p, hsa-miR-6831-5p, hsa-miR-518c-5p, hsa-miR-185-5p, hsa-miR-922
